# ZNF786 (zinc finger protein 786)

Organism: Homo sapiens
Source: ChEA3 tissue library, lung
Content: genes co-expressed with the factor in samples of this tissue

Co-expressed genes (300):
PITX3, DDX12P, RP11-474G23.1, DHX37, EXOSC3, WDR70, AURKB, WDR4, AC145212.1, RPS6KB2, DAP3, PTCD3, RP11-49P4.7, CTD-2139B15.1, OR10AE3P, AC006486.9, CTB-60B18.22, CCDC142, AC005307.3, RP11-475E11.9, VAX2, RRP7BP, AJM1, CALR3, ABCC11,
TEKT4P2, LRPPRC, GBX2, MAP3K14, RP5-862P8.3, C19orf81, AC006538.4, RTEL1, CDCA3, TROAP, RCC1, MECR, KCTD13, ZNRF2P3, ATXN7L2, RP11-109L13.5, KIF4B, CT62, UFSP1, BOLA2P1, GPHN, ADGRF3, H2AC3P, HJURP, PHF20,
CTPS1, GARIN5A, NOP2, CCDC137, RBM15, KHDC4, KLF2P3, H2BC13, PUS1, CROCCP2, DDX27, CHTF18, UNCX, ACAD9, HAPLN2, OR8B9P, PPAN, EMG1, AF131216.1, PMS2P1, PMS2, PUS7, RP11-77K12.1, CTB-14A14.2, HCG4P5,
ST7L, NUP35, USP39, H2AC10P, RBM19, DBF4B, KCNK15, AC141586.5, PMS2P4, RP11-22B23.1, TCHH, BRME1, NOP58, RAD51AP1, MYBBP1A, RFC5, RP11-977G19.10, SACK1D, RMND1, PDSS1, TAF13, RP11-96L14.8, GAPDH, IGHMBP2, AC018712.2,
ALG8, FLAD1, SLC45A1, TRAIP, CLNS1A, RP11-33B1.1, DDX31, VSIG8, DAMA-236L13.20, H2BC7, FANCA, ITFG2, PEX14, PHOSPHO2, AC004987.10, PSMD1, MNAT1, MAGOHB, DNAJC11, DNAAF19, RP1-169K13.3, NUP43, RRP9, ANKRD39, FAM117A,
H2AC11, NUP88, RNGTT, ABCB8, ADRA2C, RP11-1021N1.1, RBM39, PANK4, GJB7, ANAPC7, RAD54L, TFAP2A, RRM2, CDCA2, TGIF1, HOXD11, H3C8, ZNF775, ADCK5, WRAP53, CCR10, RBM14-RBM4, H4C3, H2BC15, TIGAR,
CKS1B, CEP128, ARHGEF39, CDC6, MELK, METTL1, ALKBH1, SYCP2L, ACTR3B, PPAT, H4C16, ID3, ANKRD63, DDN, NDOR1, CGAS, FBF1, WT1, SRBD1, CRH, ZNF586, TRMT11, SEMA4D, MRPS30, SMG5,
NOM1, LNP1, RP11-209A2.1, FIGNL2, CLPB, RP11-262H14.5, GATA4, RNF216, FAHD2A, XXBAC-BPG246D15.9, MYO19, POLR2D, RP11-446E24.4, THUMPD2, MMP17, TEDC1, PKMYT1, PPP1CA, PRKDC, THADA, MORN1, FOXL2, TRMT10C, ZNF852, RP11-53M11.5,
TMEM217, UBE2C, HELLS, IGF2BP3, SDHAF4, CTD-2583A14.10, UTP14A, RP11-20I23.3, SRSF2, REEP4, NOL10, RNF121, PAX3, TRIM37, RPS21, AFG2A, HROB, POLR1E, NPHP3-ACAD11, H2BC4, MATN1, CIP2A, RP11-196G11.1, PIBF1, PRPF18,
BCL2L12, L3HYPDH, UNC93B4, TFAP2C, NAGS, GCFC2, ARMH4, ZNF696, CPNE1, MCM10, C5orf34, PPIA, EZH2, BUB1, UBE2S, C1orf122, TOE1, ZCCHC4, GPR19, PMF1-BGLAP, SART3, OTP, AC027612.6, TMEM79, TAF2,
RP11-849H4.2, BRAP, IQGAP3, ZNF767P, TRPC4AP, RP11-80H5.5, ANGPTL6, USP21, AC104532.2, KPTN, POLR2A, DBF4, RHEBL1, INO80B, RAD1, RFC3, AL358852.1, HNRNPA2B1, PLEKHN1, MSH2, CTC-512J12.6, REXO4, CDCA8, ENOX2, KLF14,
POLR3B, ELAC2, ZCCHC7, COX10, ISL2, TATDN1, DNAH14, GFM1, AURKA, TMCO6, XRCC2, GDF9, DDX20, HNRNPC, SPC24, DNAJC2, DLX2, FBXL6, DIAPH3, FAM86GP, DUSP5P2, RPS15, CTNNBL1, TFPI2, CTD-3105H18.16
